Gene list: FADU
Species: Homo sapiens
Database: Harmonizome dataset Sanger Dependency Map Cancer Cell Line Proteomics
Description: Cell line derived from squamous cell carcinoma of the hypopharynx. (Experimental Factor Ontology, EFO_0002178)
Link: https://cellmodelpassports.sanger.ac.uk/passports/SIDM00860
Set type: cell line
Association: gene-cell line associations by differential expression of genes across cell lines
Measurement: protein expression by mass spectrometry

Higher abundance (97):
SPTA1 TSPYL1 VRK1 HSD17B11 RELA FNIP2 ACOT2 SART1 RAB1B CRIPT CSNK2A2 TRIP11 MRPS31 ZFAND1 FADD SHMT2 SLN MTHFD1 YARS2 S100A2 GOLGA5 ZBTB32 RBM25 AK3 GFM1
ARSB NOM1 GART SNRPB2 SYNE1 SLC25A35 PPFIA1 OSBPL11 FOXK2 YJU2 TAX1BP3 ALYREF NTHL1 AMFR MAX ZC3H14 SLC25A5 PPP1R21 PAAF1 KRT5 REXO4 MCTS1 MRPL12 C2CD5 DNAJB14
ERC2 OASL PNN NUP50 SUDS3 ZC3HAV1 SNRPA1 UBN1 OTUD7B UBR5 MCAT SFSWAP TCEA1 TOMM22 DDX24 HNRNPC DDX41 SCYL1 NBAS POLDIP3 PUS1 FLVCR1 NDUFA6 CTTN GOT2
NOB1 DDX21 MAFG COG8 GLRX5 RBM27 SCUBE1 NRAS ISCA2 M6PR MTHFD1L NRG1 TRABD RPS27 SYTL2 MRPL53 SLC7A1 PLEKHG3 SF3B2 SULT2B1 SON QSOX2

Lower abundance (99):
ASH2L MSL1 DOK3 MSTO1 KIF1B RPP38 TOM1 LAS1L RANBP6 ATRX RSU1 SASH1 RAI14 DHPS NEK7 FNBP1L DBN1 ANKH CENPE COL12A1 SMARCA2 DPYSL3 XPOT MRC2 TMSB4Y
LOC105378759 WDR11 DYNLRB1 DNM3 GPX2 ZMYND8 TRBV7-1 CXCR4 GALK1 MCM3AP ECD ATP2B1 CAPZA2 TBC1D17 ACTL9 TST CASP2 SPTBN1 URB2 GPN1 CNTN5 PARD6B CCDC12 CACNA2D1 NUDT16L1
KLC3 GPATCH1 EIF2B4 NAA16 DACT3 ZC3HAV1L SLC7A6OS CNST AGL POLR1B IRAK1 TEX10 SZRD1 NLRX1 QDPR CDK7 PDRG1 ZW10 HNRNPLL LSP1 MIX23 DDA1 RASAL2 OSBPL3 CEP85
VPS28 TACC1 MPST PNPLA6 DOCK7 PDXP CAMK2D DOCK10 TJP3 IGFBP7 SPTAN1 PRAF2 WDR48 PRDM10 LIMD1 CRYBB1 MAP2K2 TPRN ACOT13 RABEPK TTYH3 DNAAF5 RAB8B GXYLT1
